Organism: Arabidopsis thaliana
Source: Plant Cistrome DAP-seq (O'Malley et al. 2016)
Assay: DAP-seq on PCR-amplified, unmethylated leaf genomic DNA
Peaks: 5168
Target rule: peak summit from 1,000 bp upstream to 200 bp downstream of the gene start

Genes with a peak near their start (2042):
3BETAHSD/D1, 4CL1, AACT1, AAE13, AAE17, AAP3, AAP7, ABA4, ABCB12, ABCB15, ABCB18, ABCB28, ABCB6, ABCC13, ABCC3, ABCC4, ABCC5, ABCD1, ABCG25, ABI1, ABI2, ABO5, ACA1, ACHT5, ACI1,
ACL, ACR11, ACS11, ACS7, ACT2, ACYB-2, ADF5, ADR1, AGD6, AGD9, AGL15, AGL6, AGL62, AGL95, AGO3, AGP10, AHP3, AIR3, AL7, ALDH2B4, ALDH2B7, ALE1, ALL1, ALMT9, AN,
ANL2, ANNAT4, ANTR2, APK3, APL4, APRL6, APS2, ARABIDILLO-2, AREB3, ARF14, ARF17, ARF3, ARFB1A, ARI15, ARI8, ARI9, ARIA, ARK3, ARL2, ARO1, ARO4, ARR15, AS1, ASD2, ASG8,
ASP1, AT-HSFB2B, AT-P4H-1, At17.1, AT1G01073, AT1G01080, AT1G01390, AT1G01830, AT1G01840, AT1G02070, AT1G02074, AT1G02391, AT1G02710, AT1G03280, AT1G03370, AT1G03540, AT1G03620, AT1G03720, AT1G04430, AT1G04684, AT1G04990, AT1G05140, AT1G05640, AT1G05710, AT1G06050,
AT1G06060, AT1G06340, AT1G06360, AT1G06440, AT1G06450, AT1G07200, AT1G07210, AT1G07650, AT1G07700, AT1G08050, AT1G08165, AT1G08315, AT1G08890, AT1G09040, AT1G09250, AT1G09470, AT1G09480, AT1G09575, AT1G09580, AT1G09812, AT1G10120, AT1G10750, AT1G11030, AT1G11160, AT1G11185,
AT1G11210, AT1G11710, AT1G11820, AT1G11940, AT1G11960, AT1G11970, AT1G12000, AT1G12050, AT1G12423, AT1G12760, AT1G13040, AT1G13230, AT1G13380, AT1G13480, AT1G13485, AT1G13605, AT1G13920, AT1G13990, AT1G14040, AT1G14390, AT1G14460, AT1G14470, AT1G14518, AT1G14630, AT1G14910,
AT1G15060, AT1G15090, AT1G15450, AT1G15640, AT1G15670, AT1G16515, AT1G16520, AT1G16630, AT1G16635, AT1G16650, AT1G16870, AT1G17340, AT1G17570, AT1G17665, AT1G17960, AT1G18470, AT1G18720, AT1G19010, AT1G19160, AT1G19170, AT1G19430, AT1G19480, AT1G19600, AT1G19930, AT1G20530,
AT1G20735, AT1G20800, AT1G20810, AT1G20910, AT1G21090, AT1G21350, AT1G21520, AT1G21528, AT1G21530, AT1G21740, AT1G21800, AT1G21835, AT1G22160, AT1G22230, AT1G23070, AT1G23149, AT1G23150, AT1G24090, AT1G24095, AT1G24210, AT1G24320, AT1G24330, AT1G24388, AT1G25570, AT1G26450,
AT1G26680, AT1G26790, AT1G27050, AT1G27135, AT1G27250, AT1G27900, AT1G28000, AT1G28007, AT1G28080, AT1G28090, AT1G28305, AT1G28710, AT1G28740, AT1G28750, AT1G28760, AT1G29160, AT1G29357, AT1G29965, AT1G30600, AT1G30660, AT1G31240, AT1G31310, AT1G32172, AT1G33480, AT1G33607,
AT1G34440, AT1G34575, AT1G36070, AT1G36920, AT1G42700, AT1G42980, AT1G43000, AT1G44020, AT1G45010, AT1G45170, AT1G45180, AT1G47330, AT1G47370, AT1G48090, AT1G48200, AT1G48210, AT1G48530, AT1G48540, AT1G48745, AT1G49050, AT1G49200, AT1G49230, AT1G49470, AT1G49560, AT1G49990,
AT1G50100, AT1G50325, AT1G50830, AT1G51340, AT1G51355, AT1G51520, AT1G51970, AT1G52820, AT1G53163, AT1G53430, AT1G53625, AT1G54310, AT1G54460, AT1G55200, AT1G55210, AT1G55360, AT1G55550, AT1G55590, AT1G55800, AT1G55840, AT1G56400, AT1G56418, AT1G57540, AT1G57610, AT1G58590,
AT1G59453, AT1G59550, AT1G60820, AT1G61105, AT1G61180, AT1G61240, AT1G61370, AT1G61730, AT1G61760, AT1G61980, AT1G62030, AT1G62045, AT1G62305, AT1G62310, AT1G62350, AT1G62880, AT1G63510, AT1G63520, AT1G63740, AT1G63855, AT1G63960, AT1G64180, AT1G64235, AT1G64355, AT1G64700,
AT1G64760, AT1G64920, AT1G65160, AT1G65780, AT1G66070, AT1G66235, AT1G66460, AT1G67120, AT1G67340, AT1G67650, AT1G67660, AT1G67720, AT1G67800, AT1G68070, AT1G68400, AT1G68430, AT1G68920, AT1G69170, AT1G69420, AT1G69572, AT1G69660, AT1G69790, AT1G69910, AT1G69990, AT1G70130,
AT1G70470, AT1G70740, AT1G70870, AT1G70990, AT1G71110, AT1G71360, AT1G71870, AT1G72010, AT1G72210, AT1G72580, AT1G72960, AT1G73066, AT1G73380, AT1G73610, AT1G73760, AT1G73770, AT1G75060, AT1G75070, AT1G75260, AT1G75295, AT1G75400, AT1G75760, AT1G75810, AT1G75890, AT1G76190,
AT1G76250, AT1G76280, AT1G76620, AT1G77020, AT1G77040, AT1G77400, AT1G77460, AT1G77480, AT1G77750, AT1G77890, AT1G78110, AT1G78820, AT1G78865, AT1G78880, AT1G78882, AT1G78890, AT1G79170, AT1G79640, AT1G80220, AT1G80245, AT1G80360, AT1G80510, AT1G80620, AT1G80630, AT1G80640,
AT1G80690, AT1G80700, AT1G80831, AT2G01020, AT2G01021, AT2G01023, AT2G01210, AT2G01422, AT2G01680, AT2G01913, AT2G01970, AT2G02880, AT2G03250, AT2G03570, AT2G03580, AT2G03630, AT2G03780, AT2G03933, AT2G04070, AT2G04305, AT2G04675, AT2G04750, AT2G05050, AT2G05580, AT2G05760,
AT2G05920, AT2G08986, AT2G10975, AT2G11620, AT2G13900, AT2G14060, AT2G14070, AT2G14270, AT2G15270, AT2G15320, AT2G15345, AT2G15590, AT2G15730, AT2G15830, AT2G16300, AT2G16586, AT2G16880, AT2G16881, AT2G17140, AT2G17320, AT2G17650, AT2G17723, AT2G17845, AT2G17880, AT2G17990,
AT2G18162, AT2G18180, AT2G18780, AT2G19010, AT2G19210, AT2G19420, AT2G19440, AT2G19540, AT2G19572, AT2G19582, AT2G19700, AT2G19710, AT2G19850, AT2G20060, AT2G20100, AT2G20515, AT2G20595, AT2G20597, AT2G20625, AT2G20721, AT2G20722, AT2G20723, AT2G21210, AT2G21220, AT2G21670,
AT2G21680, AT2G22345, AT2G22482, AT2G22730, AT2G22941, AT2G23520, AT2G23700, AT2G23780, AT2G23790, AT2G23900, AT2G23940, AT2G24230, AT2G24280, AT2G24440, AT2G24700, AT2G25070, AT2G25220, AT2G25650, AT2G25790, AT2G25970, AT2G26380, AT2G26730, AT2G27130, AT2G27140, AT2G27228,
AT2G27402, AT2G27500, AT2G28085, AT2G28140, AT2G28150, AT2G28320, AT2G28810, AT2G28870, AT2G30160, AT2G30220, AT2G30620, AT2G30700, AT2G30710, AT2G30960, AT2G31390, AT2G31480, AT2G31490, AT2G31820, AT2G31920, AT2G31930, AT2G31940, AT2G32000, AT2G32210, AT2G32315, AT2G32487,
AT2G32710, AT2G32820, AT2G33170, AT2G33320, AT2G33509, AT2G34080, AT2G34140, AT2G34150, AT2G34186, AT2G34190, AT2G34540, AT2G34585, AT2G34655, AT2G34670, AT2G35155, AT2G35170, AT2G35360, AT2G35540, AT2G35733, AT2G35736, AT2G35880, AT2G36340, AT2G36355, AT2G36570, AT2G37100,
AT2G37435, AT2G37600, AT2G37930, AT2G38090, AT2G38150, AT2G38250, AT2G38510, AT2G38970, AT2G39300, AT2G39390, AT2G39400, AT2G39630, AT2G39790, AT2G39851, AT2G39860, AT2G39950, AT2G40081, AT2G40110, AT2G40120, AT2G40233, AT2G40360, AT2G40480, AT2G40520, AT2G41231, AT2G41250,
AT2G41330, AT2G41550, AT2G41835, AT2G42140, AT2G42690, AT2G42700, AT2G42970, AT2G42975, AT2G43120, AT2G43795, AT2G43945, AT2G43990, AT2G44000, AT2G44130, AT2G44210, AT2G44280, AT2G44430, AT2G44670, AT2G45300, AT2G45340, AT2G45590, AT2G45750, AT2G46200, AT2G46380, AT2G46630,
AT2G46890, AT2G47250, AT2G47390, AT2G47790, AT2G47960, AT2G48030, AT3G01310, AT3G01750, AT3G01960, AT3G02290, AT3G02480, AT3G02500, AT3G02700, AT3G02710, AT3G02880, AT3G02910, AT3G03350, AT3G03700, AT3G03845, AT3G04000, AT3G04040, AT3G04050, AT3G04960, AT3G05050, AT3G05327,
AT3G05540, AT3G05545, AT3G06090, AT3G06142, AT3G06330, AT3G06340, AT3G06770, AT3G06890, AT3G07115, AT3G07120, AT3G07290, AT3G07450, AT3G07500, AT3G07540, AT3G07870, AT3G08610, AT3G08620, AT3G10915, AT3G10930, AT3G11230, AT3G11405, AT3G11860, AT3G11930, AT3G12040, AT3G12180,
AT3G12760, AT3G12915, AT3G12950, AT3G13000, AT3G13310, AT3G13480, AT3G13662, AT3G13680, AT3G13930, AT3G13990, AT3G14172, AT3G14260, AT3G14410, AT3G14780, AT3G15260, AT3G15300, AT3G15420, AT3G15800, AT3G16020, AT3G16070, AT3G16160, AT3G16180, AT3G16220, AT3G16230, AT3G16660,
AT3G16800, AT3G16880, AT3G16970, AT3G17261, AT3G17270, AT3G17400, AT3G17410, AT3G17490, AT3G17500, AT3G17740, AT3G17750, AT3G17800, AT3G17940, AT3G17950, AT3G18230, AT3G18420, AT3G18470, AT3G18580, AT3G18640, AT3G18773, AT3G19030, AT3G19035, AT3G19055, AT3G19100, AT3G19550,
AT3G20380, AT3G20730, AT3G20898, AT3G21080, AT3G21610, AT3G22022, AT3G22070, AT3G22072, AT3G22580, AT3G22670, AT3G22720, AT3G22723, AT3G22940, AT3G22968, AT3G22970, AT3G23300, AT3G23420, AT3G23955, AT3G23960, AT3G24110, AT3G24180, AT3G24610, AT3G24700, AT3G25030, AT3G25120,
AT3G25130, AT3G25190, AT3G25200, AT3G25590, AT3G25610, AT3G25660, AT3G25700, AT3G25727, AT3G26460, AT3G26470, AT3G27027, AT3G27040, AT3G27150, AT3G27230, AT3G27330, AT3G27340, AT3G27809, AT3G27835, AT3G27884, AT3G28310, AT3G28330, AT3G28540, AT3G28580, AT3G28610, AT3G28620,
AT3G28700, AT3G29034, AT3G29036, AT3G29050, AT3G29305, AT3G29310, AT3G30345, AT3G30391, AT3G32160, AT3G41979, AT3G42155, AT3G42160, AT3G42830, AT3G42940, AT3G43402, AT3G43490, AT3G43833, AT3G44220, AT3G44440, AT3G44760, AT3G44800, AT3G44820, AT3G44955, AT3G44960, AT3G45160,
AT3G45248, AT3G45275, AT3G45390, AT3G45400, AT3G45430, AT3G45810, AT3G46240, AT3G46690, AT3G46700, AT3G46990, AT3G47120, AT3G47130, AT3G47150, AT3G47210, AT3G47400, AT3G47800, AT3G47910, AT3G48131, AT3G48230, AT3G48420, AT3G48550, AT3G48570, AT3G48980, AT3G49115, AT3G49142,
AT3G49150, AT3G49350, AT3G49930, AT3G49950, AT3G49960, AT3G50120, AT3G50350, AT3G50780, AT3G50800, AT3G50808, AT3G50810, AT3G51620, AT3G51710, AT3G51720, AT3G51870, AT3G52260, AT3G52330, AT3G52480, AT3G52520, AT3G52580, AT3G52870, AT3G52900, AT3G53690, AT3G54080, AT3G54150,
AT3G54160, AT3G54270, AT3G54290, AT3G54390, AT3G54410, AT3G54550, AT3G54570, AT3G54760, AT3G54780, AT3G55240, AT3G55520, AT3G56480, AT3G56760, AT3G56810, AT3G57120, AT3G57160, AT3G57400, AT3G58000, AT3G58020, AT3G58210, AT3G58600, AT3G58770, AT3G58800, AT3G59070, AT3G59150,
AT3G59340, AT3G59350, AT3G59440, AT3G59450, AT3G59570, AT3G59580, AT3G59590, AT3G59680, AT3G59765, AT3G59926, AT3G60320, AT3G61670, AT3G61790, AT3G61950, AT3G62060, AT3G62422, AT3G62790, AT3G62820, AT3G62960, AT3G62970, AT3G63020, AT3G63050, AT3G66652, AT4G00305, AT4G00560,
AT4G00840, AT4G00880, AT4G00940, AT4G01455, AT4G01460, AT4G01593, AT4G01960, AT4G02200, AT4G02410, AT4G02690, AT4G03010, AT4G03140, AT4G03565, AT4G04200, AT4G04315, AT4G04670, AT4G04960, AT4G04972, AT4G05260, AT4G05497, AT4G06490, AT4G07786, AT4G08039, AT4G08170, AT4G08176,
AT4G08270, AT4G08949, AT4G09040, AT4G09160, AT4G09462, AT4G09660, AT4G09880, AT4G09950, AT4G09965, AT4G09970, AT4G10260, AT4G10265, AT4G10613, AT4G10890, AT4G10925, AT4G11211, AT4G11450, AT4G11560, AT4G11570, AT4G11680, AT4G11690, AT4G11910, AT4G12140, AT4G12790, AT4G12820,
AT4G12825, AT4G12917, AT4G12950, AT4G13261, AT4G13266, AT4G13505, AT4G13580, AT4G13590, AT4G13600, AT4G13720, AT4G13730, AT4G13918, AT4G13990, AT4G14090, AT4G14096, AT4G14250, AT4G14342, AT4G15160, AT4G15420, AT4G15670, AT4G15930, AT4G15990, AT4G16140, AT4G16447, AT4G16610,
AT4G16800, AT4G17250, AT4G17565, AT4G17660, AT4G17720, AT4G17960, AT4G18340, AT4G18450, AT4G18500, AT4G18630, AT4G18840, AT4G18930, AT4G19060, AT4G19180, AT4G19200, AT4G19410, AT4G19830, AT4G19950, AT4G20040, AT4G20095, AT4G20300, AT4G20760, AT4G20970, AT4G22440, AT4G22560,
AT4G23380, AT4G23390, AT4G23720, AT4G23860, AT4G23870, AT4G23930, AT4G24060, AT4G24300, AT4G24310, AT4G24420, AT4G24970, AT4G25870, AT4G26130, AT4G26483, AT4G26490, AT4G26540, AT4G26580, AT4G26582, AT4G26675, AT4G26950, AT4G27560, AT4G27585, AT4G27590, AT4G27595, AT4G28290,
AT4G28300, AT4G28780, AT4G28811, AT4G29100, AT4G29450, AT4G29960, AT4G30250, AT4G30350, AT4G30820, AT4G31130, AT4G31136, AT4G31270, AT4G31290, AT4G31330, AT4G31360, AT4G31460, AT4G31640, AT4G31740, AT4G32140, AT4G32580, AT4G32590, AT4G32600, AT4G32700, AT4G32820, AT4G33440,
AT4G33980, AT4G34220, AT4G34588, AT4G35510, AT4G35540, AT4G35720, AT4G35733, AT4G35987, AT4G36180, AT4G36190, AT4G36270, AT4G36520, AT4G36970, AT4G37100, AT4G37225, AT4G37235, AT4G37510, AT4G37550, AT4G37660, AT4G37690, AT4G38480, AT4G38670, AT4G38780, AT4G38781, AT4G38790,
AT4G39840, AT4G39985, AT5G01020, AT5G01030, AT5G01200, AT5G01365, AT5G01660, AT5G01890, AT5G02330, AT5G02760, AT5G03130, AT5G03310, AT5G03460, AT5G03640, AT5G03905, AT5G04120, AT5G04550, AT5G05790, AT5G05830, AT5G06330, AT5G06570, AT5G06610, AT5G06670, AT5G07040, AT5G07152,
AT5G07260, AT5G07330, AT5G07360, AT5G07800, AT5G07810, AT5G07910, AT5G07940, AT5G08350, AT5G09345, AT5G09445, AT5G09460, AT5G09461, AT5G09462, AT5G09463, AT5G09800, AT5G10278, AT5G10290, AT5G10340, AT5G10350, AT5G10570, AT5G10650, AT5G10750, AT5G11020, AT5G11130, AT5G11140,
AT5G11325, AT5G11470, AT5G11870, AT5G12043, AT5G12890, AT5G12950, AT5G12970, AT5G13310, AT5G13610, AT5G13880, AT5G14880, AT5G15640, AT5G15660, AT5G15790, AT5G15845, AT5G15948, AT5G15950, AT5G16010, AT5G16360, AT5G16610, AT5G16720, AT5G17270, AT5G17570, AT5G17700, AT5G17840,
AT5G17847, AT5G17850, AT5G18130, AT5G18980, AT5G19060, AT5G19700, AT5G19950, AT5G19960, AT5G20060, AT5G20810, AT5G21090, AT5G21970, AT5G22180, AT5G22190, AT5G22210, AT5G22310, AT5G22490, AT5G22530, AT5G22780, AT5G22850, AT5G23400, AT5G23460, AT5G23830, AT5G24240, AT5G24250,
AT5G24390, AT5G24760, AT5G25050, AT5G25240, AT5G25280, AT5G25410, AT5G25590, AT5G26090, AT5G26300, AT5G26630, AT5G26848, AT5G27220, AT5G27930, AT5G28400, AT5G35470, AT5G35735, AT5G36920, AT5G36925, AT5G37220, AT5G37310, AT5G37474, AT5G38212, AT5G38760, AT5G38960, AT5G39250,
AT5G39380, AT5G39471, AT5G39580, AT5G39581, AT5G40540, AT5G40600, AT5G40700, AT5G40710, AT5G40855, AT5G40860, AT5G40960, AT5G40970, AT5G41050, AT5G41060, AT5G41100, AT5G41180, AT5G41620, AT5G41640, AT5G41650, AT5G42053, AT5G42200, AT5G42360, AT5G42570, AT5G42660, AT5G42720,
AT5G43230, AT5G43390, AT5G43535, AT5G43960, AT5G44080, AT5G44260, AT5G44306, AT5G44565, AT5G44568, AT5G44569, AT5G44582, AT5G44770, AT5G44910, AT5G45120, AT5G45540, AT5G45720, AT5G45910, AT5G45920, AT5G45973, AT5G46080, AT5G46710, AT5G46850, AT5G47060, AT5G47610, AT5G47970,
AT5G47980, AT5G48240, AT5G48385, AT5G48465, AT5G48630, AT5G48657, AT5G48660, AT5G48800, AT5G48940, AT5G49015, AT5G49170, AT5G49215, AT5G49320, AT5G49530, AT5G49900, AT5G50010, AT5G50011, AT5G50012, AT5G50150, AT5G50290, AT5G50780, AT5G50860, AT5G50900, AT5G51190, AT5G51360,
AT5G51560, AT5G51570, AT5G51880, AT5G51920, AT5G52280, AT5G52840, AT5G52882, AT5G53020, AT5G53144, AT5G53270, AT5G53451, AT5G53570, AT5G53680, AT5G53740, AT5G54830, AT5G54950, AT5G55860, AT5G56040, AT5G56050, AT5G56060, AT5G56220, AT5G56260, AT5G56365, AT5G56430, AT5G56480,
AT5G56530, AT5G56790, AT5G56890, AT5G57500, AT5G57730, AT5G58200, AT5G58410, AT5G58610, AT5G58640, AT5G58680, AT5G58784, AT5G59105, AT5G59210, AT5G59360, AT5G59390, AT5G59540, AT5G59732, AT5G59790, AT5G59830, AT5G59990, AT5G60142, AT5G60150, AT5G60400, AT5G60590, AT5G60650,
AT5G60760, AT5G61190, AT5G61412, AT5G61495, AT5G62660, AT5G62800, AT5G62890, AT5G62910, AT5G63063, AT5G63135, AT5G63180, AT5G63260, AT5G64190, AT5G64320, AT5G64341, AT5G64342, AT5G64343, AT5G64710, AT5G65000, AT5G65005, AT5G65300, AT5G65575, AT5G65660, AT5G65687, AT5G65920,
AT5G66440, AT5G66600, AT5G66817, AT5G66930, AT5G66950, AT5G67090, AT5G67340, AT5G67350, AT5G67490, ATB BETA, ATBRXL2, ATCHX8, ATCSA-1, ATGP4, AtIPCS2, ATL4H, ATL9, ATMAK3, ATMND1, ATMPK13, ATMYC1, ATPMEPCRD, ATSERAT3;1, AUR1, AVA-P2,
AVP1, B160, BAK1, BAM3, BBX17, BBX28, BBX8, BCAT7, BCE2, BEE2, BEL10, BGAL9, BGLU6, BG_PPAP, bHLH115, bHLH121, BLH5, BLI, BLT, BMY3, BOA, BOB1, BPC3, BRCC36A, BRG3,
BRL1, BRL2, BSK5, BTS, BUBR1, BXL1, bZIP16, bZIP19, bZIP2, BZIP27, bZIP4, bZIP5, bZIP52, BZIP53, BZIP9, BZO1, BZS1, CALS1, CAM8, CASP, CB5-C, CBL7, CCB1, CCP2, CDC20.4,
cdc2cAt, CDF2, CDPK9, CHIL, CHR38, CHX10, CHX18, CHX21, CHX24, CHX3, CID4, CID7, CKX6, CLE16, CLE17, CLE41, CLE42, CLE44, CLL2, CLPB2, CLPB3, CMPG2, CNGC15, CNGC8, CO,
COBL7, COL9, COR27, CP12-1, cpHsc70-2, CPK13, CPK25, CRCK3, CRF6, CRF8, CRK1, CRK3, CRR6, CRY2, CSD2, CSLA10, CSLD2, CSP3, CSTF77, CSY5, CUC1, CVL1, CXE12, CYCA1;2, CYCA2;4,
CYCB2;4, CYCB3;1, CYCD3;3, CYCP4;1, CYP51G1, CYP702A8, CYP705A12, CYP709B1, CYP71A25, CYP722A1, CYP76C3, CYP78A9, CYP79A3P, CYP81D1, D6PK, DAG1, DAG2, DAR2, DBP1, DDI1, DGK2, DGK6, DGL, DGR1, DHDPS1,
DMP2, DOF2, DOT5, DPMS3, DREB2B, DRNL, DSEL, DSS1(I), DTA4, DTX35, DUF6, DUF9, DUR, DWA2, DXR, EB1a, EBS3, EC1.4, ECA1, ECT5, EDA14, EDA34, EDE1, EFE, EHB1,
EIF4A-2, EIF4A1, EIL3, ELF4, ELIP2, ELO1, EMB1080, emb1129, emb1427, EMB1467, emb1692, emb1997, EMB2279, EMB2799, EMB3011, EMB3105, EMB3144, ENGase85B, ENODL14, ENODL5, ENODL9, ENT6, EOL1, ERD4, ERD6,
ERD7, ERF104, ERF8, ETO1, EXO, EXPA14, EXPA15, EXPA9, EXT12, EXT3, F8H, FAC1, FAD2, FAP2, FAS2, FBH2, FBW2, Fh5, FH6, FKD1, FLA6, FLS6, FOA1, FPS1, FQR1,
FRD3, FRS4, FTIP1, FtsHi1, FUR1, FWA, GA2OX2, GA2OX4, GAE6, GAI, GALS1, GALT1, GATA12, GATA19, GATA3, GATA5, GATL10, GATL5, GBF6, GDCH, GH9B18, GH9B8, GID1B, GL3, GLIP6,
GLR3.6, GLTP2, GLX1, GONST4, GOX2, GRF1, GRF6, GRI, GSL04, GSL1, GSL11, GSL12, GSTF10, GSTL3, GSTU22, GSTU25, GSTU3, GT2, GTA2, GulLO4, GUS2, GUS3, GUT1, H2AXA, HA11,
HAB1, HAT2, HB-2, HB22, HBI1, HCT, HDG1, HEB1, HEMG2, HGO, HIPP27, HIS4, HISN6B, HIT3, HMGB6, HMGS, Hop1, HS1, HSL1, HSP60, Hsp70-2, HSP91, HSPRO2, HTA11, HVA22H,
HYR1, IAA15, IAA18, IAGLU, IBR5, ICDH, ICK3, ICU2, IDD14, IDD7, IDH2, IDL1, IDN2, IMPA-5, IQD14, IQD25, iqd33, IQD5, IRT3, IRX15-L, ITPK4, J2, J8, JMJ18, KAN2,
KAT1, KCO3, KINESIN-13A, KLCR2, KNAT7, KT1, KTF1, KUP6, KUP9, LAC8, LACS3, LACS4, LAX1, LBD15, LCR, LCR15, LCR23, LCR31, LCR39, LCR41, LCR54, LCR68, LCR7, LCR82, LEJ2,
LEP, LEW1, LGT8, LHW, LIP1, LNG1, LOG4, LOG5, LOX3, LOX4, LP1, LPP2, LPPbeta, LRX1, LUG, LUL4, LUP1, MAKR2, MAKR5, MAP65-1, MAP70-2, MAPKKK14, MAPKKK5, MCA1, MCM5,
MEE11, MEE15, MEE21, MEE40, MEE62, MES5, MES7, MIF2, MIR157a, MIR158b, MIR160b, MIR162a, MIR168a, MIR172d, MIR391, MIR397a, MIR399a, MIR418, MIR776, MIR831, MKK4, MLO10, MLO12, MNS1, MNS2,
MOD1, MOL1, MP, MPK4, MS1, MSD1, mSFC1, MSL5, MSL6, MSL9, MSP2, MSR2, MT2A, MT2B, mtLPD2, MTO2, MTO3, MUB1, MYB102, MYB11, MYB111, MYB118, MYB17, MYB22, MYB37,
MYB3R2, MYB49, MYB50, MYB61, MYB69, MYB82, MYR1, NAC005, NAC028, NAC045, NAC052, NAC077, NAC080, NAC097, NAC101, NADP-ME3, NADP-ME4, NAF1, NAGS2, NAT7, NCED3, NCLPP7, NdhN, NET1C, NF-YB12,
NFU1, NGA4, NHL25, NIK3, NKS1, NOL, NOXY38, NRAMP1, NRAMP2, NRPB3, NRPD1A, NRT1.8, NST1, NTL, NUDT5, NUDX27, NUP1, OFP1, OFP12, OFP5, OLEO3, OPS, OPT3, OS9, OTP43,
OVA1, PAC1, PAD3, PAP1, PAP13, PAP19, PAP2, PAP20, PAP29, PARP1, PBE1, PBL1, PD1, PDE345, PDV1, PECT1, PERK1, PERK12, PFA-DSP2, PG1, PGK1, PHP, PHS2, PHV, PHYB,
PI, PID, PIN4, PIN6, PIP1;5, PIP5K2, PIRL1, PLDALPHA3, PLL1, PMD2, PnsB2, PnsB4, POLGAMMA2, POR C, PP2-A1, PP2-A10, PP2-A13, PPAN, pPLAIIIbeta, PPX2, PRA1.G2, PRK1, PRK4, PRMT4A, PRP4,
PRXCA, PSAG, PSK1, PSY1R, PTL, PUB17, PUB22, PUB29, PUM11, PUP5, PUX4, PWD, PWP2, PXY, PYD1, PYL11, PYL4, QUL2, RAB8, RABA4B, RAC10, RALFL13, RALFL3, RBL14, RBL15,
RBL2, RBP47C, RCI2A, REM22, REV1, RGF5, RGLG2, RHA3B, RHM3, RHS19, RIN4, RIP2, RIP4, RLP55, RLP56, RNS3, ROC7, RPK2, RPL12-B, RPN10, RPS14, RPS2, RPS4, RPT6A, RR2,
RR22, RRP41, RRS1, RUL1, RVE2, SAC51, SAP130a, SARK, SBT4.12, SC3, SCAB1, SCPL15, scpl20, SCPL32, SCR, SD1-29, SEOR1, SERK1, SERK2, SETH6, SFC, SFP1, SGR9, SHA, SHN1,
SHV3, SHW1, SIGA, SK41, SKIP5, SKOR, SKS1, SLAH2, SLD2, SNAP33, SNF4, SNRK2.10, SOG1, SON1, SOS3, SP1L2, SP1L4, SPC98, SPDS1, SPH1, SPK1, SPL, SPL15, SPP2, SPPL3,
SRF6, SRO2, SSL1, SULTR2;1, SUMO5, SURF1, SUS6, SUT2, SUT4, SUVH5, SVL4, SWC2, SWEET9, SYD, SYP112, SYP23, SYP31, SYP42, TAF2, TAPX, TAS1A, TASIR-ARF, TBL26, TBL32, TBL36,
TBL42, TCP20, TCX2, TET5, TFL1, TGA6, TGG1, THO7, THY-1, TIFY8, TIR1, TLP3, TLP9, TMKL1, TOC120, TOC132, TOM22-V, TOPP6, TPR16, TPR2, TPS12, TPS7, TRFL5, TRFL6, TRM13,
TRM14, TRM24, TRM31, TRN2, TRP1, TT12, TT16, Tudor2, TY1, U3B, UAP56a, UBC35, UBC6, UBL5, UBP16, UCC2, UGD3, UGE1, UGE3, UGT71C3, UGT75B1, UGT76C2, UGT78D3, UGT84A2, UMAMIT22,
UMAMIT31, UMAMIT41, UMAMIT9, UNE12, VAMP713, VDAC2, VDAC4, VFB1, VHA-A2, VHA-A3, VIP4, VLN2, VLN4, VPS28-1, VPS46.1, WAV2, WIP1, WOX8, WPP1, WRKY20, WRKY21, WRKY25, WRKY31, WRKY59, WRKY65,
WRKY66, WRKY8, XBCP3, XI-I, XIF, XIP1, XTH7, XTH8, XXT4, XYL4, YKT61, YSL8, YUC9, ZCF61, ZIF1, ZIP1, ZML2

Regulon: AT1G69570 binding targets
Family: C2C2dof
Product: Dof-type zinc finger DNA-binding family protein
GEO sample: GSM1925168
